L-glutamate N-acetyltransferase activity, acting on acetyl-CoA as donor
Dictyostelium discoideum, Gene Ontology annotations

Catalysis of the reaction: L-glutamate + acetyl-CoA = N-acetyl-L-glutamate + CoA + H+.

Identifier: GO:0004042
Synonyms: acetyl-CoA:L-glutamate N-acetyltransferase activity
Parent terms: is a L-amino-acid N-acetyltransferase activity
Aspect: molecular function
Evidence codes: IBA biological aspect of ancestor; IEA electronic annotation; ISS sequence or structural similarity

Genes annotated directly (1):
- argJ (N-acetylglutamate synthetase): enables, ISS; IBA; IEA
